Gene list: phospholipid transporter activity (GO:0005548)
Species: Caenorhabditis elegans
Database: WormEnrichr library GO Molecular Function AutoRIF Predicted zscore
Set type: genes predicted for the term from their co-expression with genes already linked to it

Genes (200):
aagr-2, ace-2, acy-3, acy-4, adah-1, adt-2, alh-3, ampd-1, asp-5, B0303.11, B0546.3, bar-1, bli-3, C14H10.3, C15H9.4, C18B2.5, C34F6.10, C38H2.2, C44H9.5, camt-1, catp-1, catp-7, cebp-1, ceh-18, cest-26,
cest-32, cest-4, clh-1, clp-4, cpna-1, cpz-2, crim-1, ctsa-1.1, ctsa-2, cyp-33C7, daf-8, dapk-1, dct-6, dec-7, dlk-1, dnbp-1, drh-2, eat-17, eat-6, egl-10, egl-15, egl-44, egl-8, epg-5, eps-8,
F07A11.4, F13D2.1, F28C1.3, F32B5.6, F35C11.4, F40F8.5, F41C3.2, F42G2.2, F46G10.2, F46H5.7, F54D1.6, F55H12.3, F56D5.6, fard-1, fshr-1, fut-8, gba-1, gcp-2.1, gcy-28, gei-1, ges-1, gon-1, gon-2, H03A11.2, H10D12.2,
hgap-2, him-4, hir-1, hmit-1.3, hpo-34, hrg-11.2, hrg-11.3, htrl-1, hum-1, hum-8, ifb-1, ifo-1, inx-16, ipgm-1, ipla-7, irg-7, itr-1, itx-1, ivns-1, K02F3.2, K09E9.1, kcc-1, kcc-2, kdin-1, ketn-1,
klf-1, klp-4, kola-2, kola-5, lec-5, let-23, let-805, lfe-2, lrp-1, M04C3.1, maph-1.1, math-26, math-3, mbl-1, mca-3, mlk-1, mop-25.1, mrp-1, mth-1, ncr-1, nep-17, nep-2, nhl-1, nhr-27, nhr-5,
nhx-4, nhx-8, nlp-16, nrfl-1, oac-46, ogdh-1, par-1, pcp-3, pde-6, pept-3, pes-7, pezo-1, pfas-1, pgp-11, pgp-3, plc-1, plc-2, pld-1, pmp-4, pod-2, ppk-3, ptr-13, ptr-14, ptr-21, ptr-24,
ptr-8, R07E3.1, R09B5.11, R09H10.5, rbc-1, rig-6, rskn-2, scav-1, scyl-1, sma-10, sma-4, sma-5, sma-9, smp-2, spl-3, srap-1, T02C5.1, T04B8.5, T19D12.2, T19D12.6, T21C9.6, T23F2.2, tat-2, tax-6, tbc-14,
tdo-2, tep-1, tps-1, tps-2, trak-1, tub-2, tyr-6, unc-116, unc-53, unc-82, unk-1, vab-19, vha-6, vhp-1, wdr-62, xdh-1, Y102A11A.3, Y43C5A.2, Y47G6A.5, Y54F10AM.8, Y71G10AR.4, ZC190.4, zipt-2.1, ZK121.2, zmp-4
